Term: tooth
Species: Sus scrofa
Database: TISSUES (Jensen lab), knowledge channel; confidence from 1 to 5
Description: 1: One of the hard bony appendages that are borne on the jaws or in many of the lower vertebrates on other bones in the walls of the mouth or pharynx and serve especially for the prehension and mastication of food and as weapons of offense and defense. 2: Any of various usually hard and sharp processes especially about the mouth of an invertebrate.
Identifier: BTO:0000397
Parent terms: part of mouth
Aspect: BrendaTissueOBO

Genes annotated directly (3):
- AMELX (amelogenin X-linked): confidence 4, UniProtKB-RC
- AMELY (amelogenin, Y-linked): confidence 4, UniProtKB-RC
- TUFT1 (tuftelin 1): confidence 4, UniProtKB-RC
